ZNF629 (zinc finger protein 629)
Homo sapiens, ChEA3 tissue library, brain

Content: genes co-expressed with the factor in samples of this tissue

Co-expressed genes (300):
RP11-408A13.2 RP11-365D9.1 SMARCA4 RP11-326L9.2 YBX1 RP11-746M1.2 CHD4 NES MEX3A TUBB2B AC020550.7 AC068724.1 LMNB1 ILF3 PTBP1 FUS AC006449.1 AC006449.2 MARCKSL1 TANC1 ZFAND3 CD24 FSCN1 SBK1 MED24
EEF2 RPL7A DDAH2 FTH1P25 DPYSL4 HES4 AC090774.2 DVL2 NUP210P3 CSNK1E RPL10A TCF3 DPYSL5 RPS17 HS6ST1 EIF4A1 DRAXIN RPL28 KDM6B NOP53 NACA MTA1 PRMT1 VANGL2 RCOR2
SMARCD1 U2AF2 RPL24 MACROH2A2 OR5M11 RP11-512G4.1 TRIM64C TTYH3 PLPPR3 NR2F1 RPL18 CACNG4 KHSRP PABPC1 IGDCC3 BOC DTX4 FZD10 IGF2BP1 DBN1 RPL6 RPL26 RPS24 RPS27 AKR1B1P6
NOTCH1 MIDN UBE2I ATF4 PLXNA1 RPS29 RPL11 RPL23 ACTRT1 TRIM28 JPT1 TSPAN18 KDM4B ACTG1 CT83 HNRNPUL1 CTB-63M22.1 RPS16 SLC25A6 RPS2 H1-10 RPS13 AP3D1 RGMA SMARCB1
RP11-457K10.2 PHB2 RPS10 PCBP2 RPL36 TSPAN11 WASH6P KHDRBS1 RPL22 UROC1 SCRIB FAM110A LIMD2 TKT LRRC75A EPB41 ATXN2L LMNB2 TP53I11 DDR1 DCHS1 RCC2 FADS2 SMARCC1 CD276
RALY SERBP1 RPSA POU3F2 RPS12 RP11-621K7.1 RPS23 BRD2 RPL30 CFL1 NR2F2 NOTCH3 AC010970.2 TRIM63 SEMA5B GPC2 MSI1 RPL13 SLC25A3 RPL17 RPL14 IGFBP2 RPS21 PTMS CPXM1
RPL38 HNRNPAB NUCLEOLIN UBN1 PCDHGA4 RPL35 RPS26 AC006987.4 WIZ RPL19 RPS20 ZNF90 RPL13A CYTH2 SOX2 EFNA2 RPL4 ADAMTS7 HCFC1 RNF44 RPS19 LLGL1 SF3B4 RPL29 GOLGA2P7
RPL35A IRX5 CDC34 RPL12 PGAP6 RPL7P28 RPL10 RP11-452G18.2 SMG9 RPL37 RACK1 DOT1L PCBP1 AC016739.2 MBD3 H3-3A VAV2 PIPSL RCN1 BRD4 TBC1D16 HNRNPM KRTAP4-5 RP11-864N7.2 HMGN1
ZNF618 MCL1 GNB2 HIRA ZNF219 GREB1 PTTG1IP DCAF15 AGRN RPS7 PPP1R14B RPL27 RBM3 SRRM2 USP36 COTL1 ARVCF BTF3 RPL27A RBM17P4 EFNB1 DPYSL3 DHX9 PABPN1 FOXP4
AC079834.1 MEX3D CTDNEP1 KDELR1 MMP15 FASN FABP7P1 UBE2S STK40 MAZ PYCR1 BAGE5 PTPRS RP11-691N7.6 RPLP0 H2AX HOXB3 HIC2 RPL23AP42 RP11-36C20.1 PA2G4 IRX3 MAGED4 NKD1 FAU
SEPTIN9 BRI3 RPS8 C1QL4 RPL32 GNAI2 TNRC18 RPS5 AC007387.2 MED15P8 KARS1P1 PCDHGB6 ST8SIA2 EIF3F ADGRG1 PPP1R18 SF3A2 BAG6 TUBB3 VPS18 RPL37A FGFBP3 ZFTA RBM15B SF1
CRABP2 RPLP2 ZNF423 CKAP4 PHF21B AC090498.1 AC006386.1 AC012005.1 CNOT12 FIGNL2 RP11-314A20.1 RAD9A GLI2 SELENON PAX3 CRACD PDAP1 IRX2 RPS28 RP11-234N17.1 RPL6P25 CTD-2248H3.1 VCP CPSF1 RP11-57A19.4
